central nervous system formation
Gallus gallus, Gene Ontology annotations

The process that gives rise to the central nervous system. This process pertains to the initial formation of a structure from unspecified parts. The central nervous system is the core nervous system that serves an integrating and coordinating function. In vertebrates it consists of the brain, spinal cord and spinal nerves. In those invertebrates with a central nervous system it typically consists of a brain, cerebral ganglia and a nerve cord.

Identifier: GO:0021556
Parent terms: is a anatomical structure formation involved in morphogenesis; part of central nervous system morphogenesis
Aspect: biological process
Evidence codes: IEA electronic annotation

Genes annotated directly (2):
- SPTBN1 (spectrin beta, non-erythrocytic 1): involved in, IEA
- TIGD5 (tigger transposable element derived 5): involved in, IEA
